Disease: infantile cerebral and cerebellar atrophy with postnatal progressive microcephaly
Species: Drosophila melanogaster
Database: Alliance of Genome Resources disease annotations
Description: A brain disease characterized by cerebral and cerebellar atrophy, postnatal progressive microcephaly and intellectual disability that has material basis in homozygous or compound heterozygous mutation in MED17 on 11q21.
Identifier: DOID:0111262
Synonyms: MED17-RELATED CONDITION; postnatal progressive microcephaly, seizures, and brain atrophy; postnatal progressive microcephaly with seizures and brain atrophy
Parent terms: is a autosomal recessive disease; is a microcephaly; is a visual epilepsy; is a Atrophy; is a brain disease
Evidence codes: IEA electronic annotation

Associated genes (1):
- MED17 (Mediator complex subunit 17): implicated via orthology, IEA based on MED17 (Hsa)
